# PMC8882369-DataSheet1.docx-4-Down Regulated

Organism: Homo sapiens
Source: Enrichr library Rummagene signatures
Set type: gene sets mined from supplementary tables of open-access papers
Resource: https://rummagene.com/

Labelled down (14):
SLC6A4, TGFBR3, KCND3, GFRA1, UBE3C, FMNL3, MYBL1, TSC22D2, BCL2L1, NAV1, CLN8, FBXL20, GLYR1, PDZD8

Study: PMC8882369
